Organism: Drosophila melanogaster
Source: Gene Ontology annotations
Aspect: biological process
Evidence codes: IEA electronic annotation

Genes annotated directly (2):
- Slc25A46a (Solute carrier family 25 member 46a): involved in, IEA
- Slc25A46b (Solute carrier family 25 member 46b): involved in, IEA

GO term: mitochondrial membrane fission
A process that is carried out at the cellular level which results in the separation of a single continuous mitochondrial membrane into two membranes and contributes to mitochondrial fission.
Identifier: GO:0090149
Synonyms: membrane fission involved in mitochondrial fission; mitochondrial membrane scission
Parent terms: is a membrane fission; part of mitochondrial fission
